Disease: hereditary spastic paraplegia 86
Species: Drosophila melanogaster
Database: Alliance of Genome Resources disease annotations
Description: A hereditary spastic paraplegia characterized by early childhood onset of global developmental delay and early-onset progressive spasticity mainly affecting the lower limbs but also affecting the upper lmbs that has material basis in homozygous or compound heterozygous mutation in the ABHD16A gene on chromosome 6p21.33.
Identifier: DOID:0112342
Synonyms: spastic paraplegia 86 autosomal recessive; SPG86
Parent terms: is a autosomal recessive disease; is a hereditary spastic paraplegia
Evidence codes: IEA electronic annotation

Associated genes (1):
- CG1309 (uncharacterized protein): implicated via orthology, IEA based on ABHD16A (Hsa)
